Disease: Cardiac Conduction Disease with or without Dilated Cardiomyopathy 1
Species: Rattus norvegicus
Database: Rat Genome Database disease ontology annotations
Description: CCDD is caused by heterozygous mutation in the TNNI3K gene (613932) on chromosome 1p31. (OMIM)
Identifier: DOID:9000652
Synonyms: ATRIAL CONDUCTION DISEASE; CCCM1; CCDD; TNNI3K-RELATED CONDITION
Parent terms: is a Cardiac Arrhythmias; is a Cardiac conduction disease with or without cardiomyoopathy
Evidence codes: ISO sequence orthology

Genes annotated directly (2):
- Lmna (lamin A/C): ISO PMID:10580070
- Tnni3k (TNNI3 interacting kinase): ISO from OMIM
